# TBP-class protein binding

Organism: Candida dubliniensis CD36
Source: Gene Ontology annotations
Aspect: molecular function
Evidence codes: IEA electronic annotation

Binding to a member of the class of TATA-binding proteins (TBP), including any of the TBP-related factors (TRFs).

Genes annotated directly (1):
- SUA72 (Sua72p): enables, IEA

Identifier: GO:0017025
Parent terms: is a general transcription initiation factor binding
